# negative regulation of endoribonuclease activity (GO:0060702)

Organism: Mus musculus
Source: miEAA, GO Annotations indirect mature

microRNAs (7):
- mmu-miR-149-5p
- mmu-miR-18a-5p
- mmu-miR-18b-5p
- mmu-miR-1955-3p
- mmu-miR-363-5p
- mmu-miR-3964
- mmu-miR-541-5p
